tachykinin receptor signaling pathway
Xenopus laevis, Gene Ontology annotations

A G protein-coupled receptor signaling pathway initiated by tachykinin binding to its receptor on the surface of a target cell, and ending with the regulation of a downstream cellular process. Tachykinin is a short peptide with the terminal sequence (Phe-X-Gly-Leu-Met-NH2).

Identifier: GO:0007217
Synonyms: tachykinin signalling pathway
Parent terms: is a G protein-coupled receptor signaling pathway
Aspect: biological process
Evidence codes: IEA electronic annotation

Genes annotated directly (2):
- tac1.L (tachykinin precursor 1 L homeolog): acts upstream of or within, IEA
- tac1.S (tachykinin precursor 1 S homeolog): acts upstream of or within, IEA
